# Spleen_CT1_Follicular Dendritic Cell

Organism: Homo sapiens
Source: Harmonizome dataset HuBMAP ASCT+B Augmented with RNA-seq Coexpression
Set type: cell type
Association: gene-cell type associations from curated genetic association studies
Measurement: association by various assays and literature curation

Genes (15):
- CR1 (complement C3b/C4b receptor 1 (Knops blood group))
- CR2 (complement C3d receptor 2)
- CXCL13 (C-X-C motif chemokine ligand 13)
- FCER2 (Fc epsilon receptor II)
- FCGR2B (Fc gamma receptor IIb)
- FNBP1 (formin binding protein 1)
- KLF6 (KLF transcription factor 6)
- MADCAM1 (mucosal vascular addressin cell adhesion molecule 1)
- MFGE8 (milk fat globule EGF and factor V/VIII domain containing)
- NGFR (nerve growth factor receptor)
- POSTN (periostin)
- PTHLH (parathyroid hormone like hormone)
- SOX9 (SRY-box transcription factor 9)
- THBD (thrombomodulin)
- THY1 (Thy-1 cell surface antigen)
